# mast cell granule (GO:0042629)

Organism: Mus musculus
Source: miEAA, GO Annotations indirect mature

microRNAs (17):
mmu-miR-129-1-3p, mmu-miR-129-2-3p, mmu-miR-1933-3p, mmu-miR-1a-3p, mmu-miR-27a-3p, mmu-miR-27b-3p, mmu-miR-3066-5p, mmu-miR-3074-2-3p, mmu-miR-3470a, mmu-miR-3473d, mmu-miR-434-3p, mmu-miR-453, mmu-miR-466g, mmu-miR-509-5p, mmu-miR-590-3p, mmu-miR-673-5p, mmu-miR-674-5p
